Gene set: glycolytic process (GO:0006096)
Species: Drosophila melanogaster
Database: FlyEnrichr library GO Biological Process GeneRIF Predicted zscore
Set type: genes predicted for the term from their co-expression with genes already linked to it

Genes (45):
Arp1 pch2 Rab4 Snap29 Sod2 Nurf-38 Vps2 DCTN2-p50 grau TFAM r2d2 dj-1beta p38b Elp3 Sec5 Ccdc56 Art1 Wdr82 pix parvin porin Fdh Syx13 rumi stck
CD98hc kri Cdk5 Pmi Mtpbeta awd eca mEFTu1 PolG2 Torsin eIF3e Psf2 Arp10 mrn Mtpalpha scu beta4GalNAcTB Ada3 Uba3 alpha-PheRS
